ZNF283 (zinc finger protein 283)
Homo sapiens, ChEA3 tissue library, brain

Content: genes co-expressed with the factor in samples of this tissue

Co-expressed genes (300):
HELB, C4orf36, IKZF3, SLFN12L, ZNF793, TMEM212, CYSLTR1, KCNK6, NOS2P2, TRIM72, KLRD1, ASB3, SPN, C4BPB, CCDC122, ACOT11, ZNF665, CNKSR3, XKR9, HNRNPA1P54, ZNF891, ZNF506, KCNE4, TCF23, OLA1P3,
WDPCP, ZBTB8B, PLA2G7, MYLK3, TRIM73, CHST12, PGBD4, CRX, CFAP54, USHBP1, RP11-307A17.2, ZC3H11D, CA5A, ZNF26, ZNF562, TOGARAM2, KLC3, GALR1, TMEM182, ADGRF1, ADGRD2, KYNU, F2RL3, CFAP69, MTO1,
TMEM45A, WTIP, ZNF493, SLC27A5, RP5-1000K24.2, RNF125, ZNF713, GBP4, SULT1B1, ZNG1C, TBC1D32, ANKRD36BP2, CYP1A2, TIGD1, ZNF556, SH2D3A, C5AR2, SNX29P2, RP11-124L9.2, HTN1, MORC4, CCDC30, ADAM32, TBC1D8B, PDE6A,
WHAMMP3, CYP3A5, REXO1L1P, GNRHR2, RP11-229P13.2, ZNF383, KIR3DX1, RHD, CLN5, ANKRD36C, MIXL1, EYS, AC073065.3, RP11-252A24.2, AMD1P4, RPS6KA5, PCDHGA1, SLC25A45, TRIM38, RP11-551L14.4, FAM241A, SFT2D2, SCIN, RP11-153M7.3, TNRC6B,
FSIP2, TCAF2, POTEC, PPP5D1P, MRPS17P1, FBXO15, RP11-169L17.3, GDPGP1, SLC25A16, RASEF, ADAMTSL3, NUGGC, RP11-286N22.8, KLHL33, CASP14, SLC14A2, C6orf132, ABCA6, HSD17B2, LMOD3, MPV17L, FAM221A, NANOG, CSMD3, ZKSCAN3,
KPNA5, RASGRP3, CTCFL, TMEM236, ZNF382, MARVELD2, REL, AC000362.1, CACNA1D, MORN3, SLC35A3, FRK, NBPF5P, RP11-568K15.1, TMEM105, SP100, SLC35E3, SRGAP1, SPINK9, SACK1F, SEC14L6, ATP9B, CTC-281F24.3, CSPG4P12, ACSM2B,
CLN3, HLA-V, CEP43, CCDC169, L2HGDH, FCAR, FOXL2NB, AL023806.1, FCRL2, NEDD4, GHR, GCNT3, SPATA6L, TSPAN10, CMB9-22P13.1, PARP15, MR1, ARSG, CFAP97D1, EFCAB12, PTPN7, INO80C, ARHGAP15, ZNF557, ATP10B,
ANKRD36B, MDM4, ANKRD36, OR10S1, CDKL1, RP11-11N6.1, ORC6, CCDC125, TMPRSS4, RP5-1063M23.3, RP11-386I23.1, ZNF347, LRRC57, PKD1L2, FAM228B, MIPOL1, MTND3P12, RPAP2, RP11-655B23.1, SDCCAG8, NOPCHAP1, SCART1, SPTLC3, BLOC1S6, RP11-10O17.1,
POLR2J3, ABCA9, NIBAN3, ZNF431, XPNPEP3, ARL2BPP8, LRRC74B, ACKR2, SAG, MTCO2P1, ACSM3, SHOX, CFLAR, GYG2P1, TRAPPC3L, ZNF527, TNFRSF9, ORC4, FTH1P14, CCL28, GTF2IP7, AKR1B15, AGO3, MARCKSL1P2, ZNF554,
PLIN5, CASP10, CENPC, SLC9A4, EPPIN, SHISAL2A, ASTN2, YWHAQP5, SPP2, RP11-56H7.2, RP11-703I16.2, TSLIG3C, ATP8B3, CYP4F8, STK3, GADL1, RP11-748H22.2, CYB5R5, ATXN3, SERPINA10, PDCD6IPP2, EML6, RP11-749H20.3, MTATP6P21, ZBTB8A,
OPRM1, ABHD18, SPIB, NBPF9, ZBTB25, TEX13A, PSD4, RP11-15G8.1, GSG1, ZNF442, ZNF490, ZNF471, PIAS2, CASP8, RSKR, TECRL, WFDC1, HAMP, RP11-226E21.4, TIMM23B, TPH2, KLK10, AP002962.1, KCNA7, AC022819.1,
HCAR1, MCOLN3, AC000367.1, XAF1, FCRL5, GSTO2, MILR1, RP11-455G16.1, ZNF101, VN1R21P, ZC3H8, RP11-536C10.3, POU2AF1, ABCC9, KLF8, CA5B, TPTEP1, DHODH, LST1, FAM110D, PCDHGA8, TLCD2, ALG14, RP11-494I9.1, ZNF814
